Ubiquitin specific protease, conserved site
Homo sapiens, Harmonizome dataset InterPro Predicted Protein Domain Annotations

Link: https://www.ebi.ac.uk/interpro/entry/IPR018200
Set type: protein domain
Association: protein-protein domain associations by sequence similarity to domain signatures
Measurement: association by computational motif search

Genes (66):
CYLD, USP1, USP10, USP11, USP12, USP13, USP14, USP15, USP16, USP17L1, USP17L10, USP17L11, USP17L12, USP17L13, USP17L17, USP17L18, USP17L19, USP17L2, USP17L20, USP17L21, USP17L22, USP17L24, USP17L3, USP17L5, USP17L7,
USP17L8, USP18, USP19, USP2, USP20, USP21, USP22, USP24, USP25, USP26, USP27X, USP28, USP29, USP3, USP30, USP31, USP32, USP33, USP34, USP35, USP36, USP37, USP38, USP4, USP40,
USP42, USP43, USP44, USP45, USP46, USP47, USP48, USP49, USP5, USP50, USP51, USP6, USP7, USP8, USP9X, USP9Y
